# SARS Perturbation 320 Up Genes from GEN3VA Mouse Lung; Accession: GSE19137 Platform: GPL1261 Entry 1

Organism: Mus musculus
Source: Enrichr library COVID-19 Related Gene Sets 2021
Set type: gene sets from coronavirus studies: infection signatures, host interactors and screen hits
Resource: https://maayanlab.cloud/covid19/

Genes (305):
Aard, Ace, Acer2, Actb, Actc1, Actg1, Adipor1, Afap1l1, Ager, Ahr, Akap12, Akap5, Akr1a1, Alb, Anapc13, Anxa3, Anxa5, Apoa4, Arhgdia, Arhgef12, Arl2bp, Atf5, Atp6v0c, Atp6v0e, Atp6v1g1,
B2m, Bag1, Bgn, Bmp6, Bmpr2, Btg2, Ca2, Calcrl, Capns1, Capzb, Cav1, Cav2, Cd200, Cdc42ep1, Cdh5, Cdkn2b, Cebpd, Chchd2, Chmp4b, Cldn18, Cldn5, Clec14a, Clic3, Clic4, Clic5,
Cmpk2, Cnn2, Coasy, Cox17, Cox6a2, Cryab, Ctbp1, Ctdsp1, Ctnna1, Cxcl10, Cyp4b1, Cyth3, Cyyr1, Daxx, Dazap2, Ddx5, Dgkz, Dpysl2, Dtx3l, Dusp1, Ednrb, Eef1a1, Eef2, Egfl7, Egr1,
Ehd4, Ei24, EIF2S3, Eif3g, Elovl5, Epas1, Ets1, Fermt2, Fgd5, Fgf23, Fkbp1a, Fmo1, Fos, Foxf1, Fth1, FTL, Gabarapl1, Gata2, Gbp2, Gbp3, Gbp4, Gbp6, Gbp7, Gdpd3, Gltp,
Gnai2, Gnb1, Gnb2, Grn, Gsk3a, Gstm5, Gstp1, Helz2, Hmgcs1, Hmgn1, Hnrnpk, Hnrnpm, Hopx, Hpcal1, Hpgd, Hsp90ab1, Hspb1, Icam1, Ier2, Ier3, Ifi204, Ifi35, Ifi44, Ifih1, Ifit1,
Ifit1bl2, Ifit2, Ifit3, Ifitm2, Ifitm3, Igfbp4, Irf1, Irf2, Irf7, Irf9, Irgm1, Isg20, Itm2b, Jun, Junb, Jup, Kdr, Klf2, Klf4, Klhl5, Krt7, Krt8, Krt80, Lamtor3, Lasp1,
LGALS9B, Lmo2, Lrfn4, Ly6e, Mafk, Map1lc3a, Map1lc3b, Mapk3, Mb, Med18, Morf4l2, Mrfap1, Msn, Myh1, Myh14, Myl12a, Myl12b, Myl2, Myl4, Myl7, Myoz2, Nckap5, Ndufa3, Nfkbia, Nherf2,
Nppa, Nufip1, Oas1b, Oasl2, Id3, Parp12, Parp14, Parp9, Pcbp1, Pcbp2, Pebp1, Pfn1, Phf11, Plac8, Pls3, Pltp, Plvap, Pnrc1, Ppp1cb, Ppp2r1a, Psenen, Psmb10, Psmb9, Psme1, Psme2,
Ptges3, Ptprb, Ptprm, Pttg1ip, Pxdc1, Tns1, R3hdm2, Rab7, Rabggta, Rac1, Ramp2, Rapgef2, Rasgrp3, Rbms1, Rdx, Rela, Rheb, Rhob, Rhog, Ripply3, Zfp36, Rnf187, Rnf213, Rnf7, Rpl28,
Rpl8, Rplp2, Rps12, Rps2, Rps23, Rps28, Rras, Rsad2, Rtp4, Samd9l, Samhd1, Scn7a, Sdhb, Sema3c, Sgk1, Shank3, Shisa5, Sipa1, Slc25a4, Slc44a2, Smad6, Smagp, Smdt1, Snrk, Snrpb,
Snx3, Socs3, Xdh, Sox17, Sox18, Sparc, Sptan1, Sptssa, Srsf4, Srsf9, Stat1, Stmn1, Syf2, Tek, Tfg, Tgm2, Thbd, Thra, Tjp1, Tjp2, Tma7, Tmbim1, Tmcc2, Tmcc3, Tmem100,
Tmem204, Tnnc1, Tnnt2, Tor1aip1, Tox2, Tppp3, Tpt1, Trim25, Tsc22d1, Tspan13, Tspan7, Ttyh3, Tuba1a, Tuba1b, Txn1, Txnip, U2af2, Ubc, Ubl3, Unc45b, Uqcrb, Usp18, Vamp8, Xaf1, Ybx1,
Ybx3, Ywhae, Ywhaz, Zcrb1, Zfp36l1

Study: GSE19137
